# PMC3102637-1471-2105-12-99-S2.XLSX-11 Sigpathways In AA P 0 001-Unnamed 55 TEAD1

Organism: Homo sapiens
Source: Enrichr library Rummagene transcription factors
Set type: gene sets mined from supplementary tables of open-access papers
Resource: https://rummagene.com/

Genes (10):
ADRB3, ARHGAP35, ATP2B2, GNAI2, GRPR, PLA2G2C, PRKCA, PRKX, PRKY, SGCG

Study: PMC3102637
